Organism: Homo sapiens
Source: Enrichr library ENCODE Histone Modifications 2015
Set type: genes marked by a histone modification in a cell type, from ChIP-seq
Resource: http://genome.ucsc.edu/ENCODE/downloads.html

Genes (3308):
A1BG AADAT AAK1 AARD ABAT ABCB10 ABCB8 ABCC5 ABCD2 ABCE1 ABCG2 ABCG4 ABHD12B ABHD6 ABLIM1 ABRACL ABTB1 ACAD11 ACADL ACBD5 ACBD6 ACE ACKR4 ACOT12 ACOT4
ACOT7 ACOT8 ACOX1 ACP7 ACSS3 ACTA2 ACTC1 ACTL10 ACTR5 ACTRT3 ACVR1C ACVR2A ACVR2B ACVRL1 ADAM12 ADAM32 ADAM9 ADAMTS15 ADAMTS2 ADAMTS8 ADAT3 ADGB ADGRA3 ADGRE5 ADGRF3
ADGRG6 ADGRL1 ADGRL4 ADGRV1 ADI1 ADIPOR1 ADM2 ADORA2B ADPRH ADRA1B ADRA1D ADRM1 ADSL AFG1L AGBL2 AGBL3 AGBL4 AGBL5 AGPAT1 AGPAT4 AGPAT5 AHCY AHCYL1 AHCYL2 AHSA1
AIFM2 AIG1 AIMP2 AK4 AK7 AKAP12 AKAP13 AKAP8 AKAP9 AKIRIN2-AS1 AKR1B1 AKR1E2 ALDH16A1 ALDH1A3 ALDH4A1 ALDH7A1 ALDOC ALG14 ALG9 ALKBH5 ALKBH7 ALOXE3 AMACR AMDHD1 AMDHD2
AMMECR1L AMPH ANAPC1 ANG ANGEL2 ANKDD1A ANKEF1 ANKIB1 ANKLE1 ANKMY1 ANKRD13A ANKRD18B ANKRD18DP ANKRD24 ANKRD26 ANKRD27 ANKRD29 ANKRD35 ANKRD42 ANKRD53 ANKS1A ANKS1B ANO3 ANOS1 ANXA11
ANXA3 ANXA4 AP1G1 AP1S3 AP3S1 AP3S2 AP4S1 AP5B1 AP5S1 APBB1 APEH APH1A APIP APLN APOBEC3C APOBEC3D APOBEC3F APOL2 APP AQP3 ARAP3 AREL1 ARFGEF1 ARHGAP10 ARHGAP11A
ARHGAP11B ARHGAP17 ARHGAP31 ARHGAP42 ARHGEF11 ARHGEF17 ARHGEF2 ARHGEF9 ARID1A ARID5B ARL2 ARL2-SNX15 ARL6 ARL6IP4 ARL6IP6 ARMC10 ARMC3 ARMC5 ARMC8 ARMCX5 ARMH1 ARPC1B ARPC4 ARPC4-TTLL3 ARPP19
ARSD ART5 ARV1 AS3MT ASAH2B ASTN1 ASXL1 ASXL3 ATAD2 ATAD3B ATF4 ATF7 ATG12 ATG14 ATG4C ATL2 ATOSB ATP10D ATP5F1C ATP5ME ATP6AP2 ATP6V0CP3 ATP7B ATXN7 AUTS2
AVL9 B3GALT2 B3GALT5-AS1 B3GAT2 B3GNT4 B3GNT7 B3GNT9 B9D2 BAALC-AS2 BACE2 BACH2 BAG2 BAHD1 BAIAP2 BAK1 BAMBI BAZ1A BBC3 BBS5 BBX BCAP29 BCL10 BCL2 BCL2L1 BCL2L12
BCO1 BCR BDKRB1 BECN1 BHLHE22 BID BIN1 BIRC3 BIVM BLMH BLOC1S4 BMAL1 BMERB1 BMP2 BMP6 BMP8B BMPR1A BMPR2 BMS1 BMS1P4 BNC2 BNIP3 BOC BOK BOK-AS1
BORCS7 BORCS7-ASMT BPNT2 BRD10 BRME1 BRPF1 BRSK1 BRWD1 BRWD3 BSG BST1 BTF3 BUD13 BYSL C11orf52 C11orf91 C12orf56 C14orf39 C16orf46 C16orf86 C17orf107 C17orf75 C18orf54 C19orf12 C1orf115
C1orf216 C1orf35 C1orf54 C1QBP C1RL C1RL-AS1 C20orf96 C22orf39 C2CD5 C3orf38 C3orf80 C4orf36 C5orf24 C6orf147 C8orf48 CA11 CA12 CA13 CA5B CABCOCO1 CACFD1 CACNA1D CACNB2 CACNB3 CACNB4
CACYBP CADPS2 CAHM CAMK2D CAMSAP1 CAND2 CAPN1 CAPRIN1 CAPS2 CAPZA1 CARD10 CARD8-AS1 CARF CARINH CASD1 CASK CASP6 CASP9 CASS4 CASZ1 CATIP CBLL1 CBS CBX3 CBX3P2
CBX5 CBX6 CBX8 CBY1 CC2D2A CC2D2B CCBE1 CCDC102A CCDC110 CCDC117 CCDC126 CCDC13 CCDC138 CCDC142 CCDC149 CCDC157 CCDC170 CCDC171 CCDC180 CCDC181 CCDC184 CCDC186 CCDC22 CCDC28A CCDC28B
CCDC39 CCDC40 CCDC50 CCDC51 CCDC59 CCDC61 CCDC63 CCDC68 CCDC77 CCDC81 CCDC85A CCDC85B CCDC9 CCDC90B CCN4 CCND3 CCNG2 CCNI CCNJ CCNK CCNO CCNT1 CCSAP CCT2 CCZ1B
CD164 CD2AP CD40 CD83 CDC123 CDC20 CDC25A CDC25C CDC42BPA CDC42SE1 CDC7 CDCA2 CDCA5 CDH10 CDH18 CDH2 CDIN1 CDIP1 CDIPT CDK11A CDK11B CDK13 CDK2AP1 CDK2AP2 CDK7
CDKL1 CDKL2 CDO1 CDON CDYL2 CENPM CENPN CENPO CENPP CENPS CENPS-CORT CENPT CEP120 CEP126 CEP250 CEP41 CEP68 CEP83 CEP97 CEPT1 CERCAM CERS2 CERS5 CFAP144 CFAP161
CFAP206 CFAP20DC CFAP221 CFAP276 CFAP299 CFAP418 CFAP44 CFAP46 CFAP65 CFAP68 CFAP69 CFAP73 CFAP77 CFAP92 CFAP95 CFL1P1 CGGBP1 CH25H CHAC2 CHCHD1 CHD3 CHD9 CHMP4A CHMP4C CHMP6
CHORDC1 CHRDL1 CHRNA5 CHRNA7 CHST10 CHST6 CHSY1 CHSY3 CIAO3 CIART CIBAR1 CIDEB CIDECP1 CIMAP3 CIMIP5 CIMIP6 CIRBP-AS1 CIRSR CITED4 CKMT2 CKS1B CKS2 CLASP2 CLBA1 CLCC1
CLCF1 CLCN4 CLDN1 CLDN23 CLEC2B CLHC1 CLIC3 CLIP3 CLMP CLN3 CLN5 CLPB CLPSL2 CLPX CLSPN CLSTN1 CLUHP3 CMC2 CMPK2 CMTM6 CMTM7 CNIH4 CNN2 CNNM1 CNNM2
CNNM3 CNOT12 CNOT2 CNOT7 CNOT9 CNPY2 CNPY3 COA5 COG8 COIL COL1A2 COL24A1 COL25A1 COL4A5 COL5A3 COL6A4P1 COL8A1 COLCA1 COLGALT2 COMMD10 COPA COPG2 COPS8 COQ10A COQ2
COQ6 CORO1A CORO1B CORO2B CORO7 CORO7-PAM16 COX10 COX15 COX20 COX7A1 COXFA4L2 COXFA4L3 CPE CPEB1 CPEB2 CPED1 CPOX CPS1 CPSF2 CPT2 CR1 CR1L CRACR2A CRAMP1 CREB3L1
CREBRF CRLS1 CRTC3 CRY1 CRY2 CRYAB CRYBG1 CRYM CRYZ CS CSAD CSDC2 CSF1 CSPP1 CSRP1 CSTB CT62 CTBP2 CTDNEP1 CTDP1 CTDSP1 CTDSP2 CTDSPL2 CTNNA1 CTPS1
CTPS2 CTSA CTSF CTSO CUL1 CUL3 CUL4A CXCL1 CXCL2 CXCL5 CXCL8 CXCR4 CXXC1 CXXC4 CXXC5 CYB5D1 CYB5D2 CYFIP2 CYLD CYP27A1 CYP2J2 CYP39A1 CYRIB CYS1 CYTH1
CYYR1 DACH1 DAGLB DALRD3 DAP3 DAPK1 DAW1 DBF4 DBIL5P DBR1 DCAF1 DCC DCLRE1A DCPS DCXR DDIT4L DDX1 DDX11 DDX12P DDX19B DDX39B DDX46 DDX5 DDX55 DDX60L
DECR2 DEDD2 DEF8 DENND10 DENND10P1 DENND1B DEPDC7 DERA DGKD DGKH DHDH DHFR DHFR2 DHRS4 DHRS4L1 DHX30 DHX33 DHX36 DHX58 DHX9 DIAPH1 DIAPH2 DIPK2A DIS3 DIS3L
DISP3 DIXDC1 DKK1 DKK2 DLG1 DLGAP1-AS1 DLL1 DMAC2 DNA2 DNAAF11 DNAAF19 DNAAF2 DNAH10 DNAH11 DNAH8 DNAI1 DNAJA2 DNAJB12 DNAJC28 DNAJC6 DNAJC7 DNAJC9 DNMT3A DNPH1 DOCK1
DOCK2 DOCK8 DOLK DOLPP1 DORIP1 DPH6 DPM1 DPP3 DPP4 DPY19L1 DPY19L2P2 DPY19L2P3 DPY19L3 DPYS DPYSL2 DR1 DRAM1 DRC1 DRC11 DRC2 DRC8 DRC9 DSCAM DSE DST
DTX3 DTX3L DUS2 DUS4L DUSP19 DUSP2 DUSP26 DUSP28 DUT DYNC2I2 DYNLRB1 DYNLT2B DYRK1A DZIP1L E2F2 EBF3 EBLN3P ECHDC1 ECHDC2 ECHDC3 ECM2 ECPAS EDA2R EDF1 EED
EEF1DP3 EFCAB13 EFEMP1 EFHD1 EFNA4 EFNB2 EFS EGF EHHADH EIF2B5 EIF2S2 EIF3F EIF3L EIF4E1B EIF4G3 EIF4H EIF5A EIF5A2 EIF6 ELAPOR1 ELAVL2 ELL2 ELL3 ELMO2 ELMOD2
ELOVL1 ELOVL3 ELOVL6 ELP3 ELP6 EME2 EML1 ENDOG ENDOV ENKD1 ENKUR ENO1 ENO4 ENOSF1 ENOX1 ENPEP ENSA ENTREP3 ENY2 EOGT EOMES EPB41L4A-AS1 EPC2 EPHX2 EPM2A
EPN1 EPOP EPSTI1 ERAP1 ERBB3 EREG ERICH5 ERICH6B ERMAP ERV3-1 ERVK13-1 ESM1 ESPL1 ESR1 ETS2 ETV3 EVA1B EWSR1 EXD1 EXO1 EXOC2 EXOSC3 EXOSC6 EXOSC8 EXPH5
EXTL1 EXTL2 EZR FAABTP FABP3 FABP5 FABP5P3 FADD FAHD1 FAHD2A FAHD2B FAIM FAM111B FAM114A2 FAM117B FAM120A2P FAM133B FAM13C FAM162B FAM167A FAM168B FAM171A1 FAM174A FAM174B FAM184B
FAM185A FAM219A FAM219B FAM222A FAM234B FAM47E-STBD1 FAM53A FAM53C FAM76A FAM76B FAM78A FAM86C1P FAM86FP FAM89B FAM90A1 FAM91A1 FANCA FANCB FANCF FANCG FAS FAS-AS1 FASTKD2 FAXC FBLN7
FBN2 FBXL13 FBXL15 FBXL19 FBXL22 FBXL8 FBXO11 FBXO16 FBXO2 FBXO21 FBXO25 FBXO47 FBXO48 FBXO8 FBXW11 FCF1 FCSK FDXACB1 FER1L5 FGF14-IT1 FGF20 FGFR1 FGFR4 FHIP1A FHOD3
FIBCD1 FIGNL1 FILIP1 FIZ1 FKBP1A FKBP1A-SDCBP2 FKBP8 FKRP FLJ35024 FLRT2 FLT1 FMC1 FMN1 FMNL1 FMNL2 FMO5 FN3K FNBP1L FNTA FOXA1 FOXP1 FOXQ1 FRAS1 FRAT2 FRG1BP
FRMD3 FRMD5 FRMPD4 FRRS1L FRS2 FRY FSD1L FST FTL FTSJ3 FUT2BP FXN FXR1 FXYD5 FYTTD1 FZD2 FZD6 FZD8 GABBR2 GABPB1 GABPB1-IT1 GABPB2 GABRE GADD45G GADL1
GALNT4 GALNT5 GALNT6 GAR1 GARIN5A GARS1 GAS2 GATAD2A GBP1P1 GCDH GCH1 GCHFR GCLM GCOM1 GCSH GDAP2 GDF5 GDPD5 GEMIN8P4 GFM2 GFRA2 GFRA3 GGA1 GGA3 GGTA1P
GINM1 GINS2 GJA3 GJC3 GK5 GKAP1 GLB1L GLCE GLIDR GLIPR1L1 GLMN GLRA2 GLUD2 GLUL GLYCTK GNAQ GNAS GNG4 GNG5 GNG8 GNMT GNRHR2 GOLGA2 GOLGA4 GOLGA8B
GOLIM4 GOLM2 GOLPH3 GOLT1A GORASP1 GOSR2 GPAT3 GPAT4 GPATCH1 GPC6 GPD1L GPER1 GPHN GPM6A GPN1 GPN3 GPR107 GPR135 GPR137 GPR150 GPR155 GPR161 GPR173 GPR27 GPR37
GPR83 GPRC5A GPRC5B GPX7 GPX8 GRAMD1B GRB14 GRID1 GRIN3B GRINA GRWD1 GSC GSDMD GSPT2 GSTA4 GSTK1 GSTM4 GSTO2 GSTP1 GTF2A1 GTF2H2C GTF2H2C_2 GTF3C2 GTF3C4 GTSE1-DT
GUCY1A1 GULP1 GUSBP5 GYG2P1 H2AC13 H2AC14 H2AC16 H2AC17 H2AC20 H2AC25 H2AC4 H2AC8 H2BC12 H2BC14 H2BC15 H2BC18 H2BC26 H2BC3 H2BC6 H2BC7 H2BP1 H3-3B H3C13 H3C2 H3C3
H3C6 H3C7 H3C8 H4C1 H4C2 H4C3 H4C9 H6PD HAAO HAP1 HAPLN3 HAPSTR1 HAR1B HAS2 HAUS2 HAUS4 HBEGF HCFC1R1 HDAC2 HDAC8 HEATR1 HEATR5B HEATR6 HECTD4 HECW1
HECW2 HELB HERC1 HERC3 HERC5 HERC6 HEXB HEXD HEXIM1 HEXIM2 HFE HFM1 HHIPL1 HIGD2A HIGD2B HIP1R HIPK1 HIPK3 HIVEP1 HLA-H HLCS HMG20A HMGB1 HMGN1 HMGN4
HMGXB4 HMSD HNMT HNRNPA1L2 HNRNPF HNRNPUL2 HNRNPUL2-BSCL2 HOATZ HOXA13 HOXA4 HOXA5 HOXC9 HOXD11 HOXD13 HOXD9 HPCAL1 HPCAL4 HR HS3ST1 HS3ST3B1 HSBP1 HSD11B1L HSD17B11 HSD17B7 HSD17B7P2
HSD52 HSF2BP HSPA6 HSPA7 HSPA9 HSPB2 HSPB2-C11orf52 HSPB6 HSPH1 HTR2A HTR7 HTRA2 HTT HTT-AS HUNK HYI IAH1 ICE1 IDE IDH2 IDI1 IDNK IER5 IFI30 IFI44
IFIT2 IFIT3 IFIT5 IFNGR2 IFNLR1 IFRD2 IFT172 IFT27 IFT70A IFT70B IFT74 IFT80 IGF1R IGF2BP2 IGF2BP3 IGFBP3 IGFBP6 IGFBP7 IGSF9 IK IKBIP IL15 IL15RA IL17D IL1RAPL1
IL6 IL6R ILDR2 IMMT IMPA2 INCA1 ING1 ING2 ING3 INGX INKA1 INO80C INO80D INPP1 INPP5J INSYN2B INTS13 INTS15 INTS8 IP6K1 IPO8 IRAK1BP1 IRAK3 IRF1 IRF2BPL
IRF4 IRS2 IRX5 IRX6 ISL1 IST1 ISY1 ISY1-RAB43 ITGA3 ITGA5 ITGA8 ITGAV ITGB1BP1 ITPR2 ITPRIPL2 IVD JADE2 JAM2 JAZF1 JAZF1-AS1 JHY JMJD4 JOSD1 JPH1 JTB
JUP KANK3 KAT2A KAT2B KAT6A KAT6B KATNA1 KATNAL1 KBTBD3 KBTBD4 KCNAB2 KCND1 KCND2 KCNF1 KCNIP4 KCNK15 KCNK5 KCNQ1OT1 KCNQ5 KCNT2 KCTD10 KCTD11 KCTD12 KCTD14 KCTD16
KCTD19 KCTD20 KCTD9 KDM4A KDM4C KDM4D KDM5B KDM8 KHDC1 KHDRBS1 KIAA0040 KIAA0319 KIAA0586 KIAA0753 KIAA0825 KIAA1586 KIAA1614 KIF13B KIF14 KIF18B KIF1B KIF20A KIF23 KIF3A KIF6
KIF9 KIF9-AS1 KIRREL1 KIRREL2 KLC2 KLC4 KLF13 KLHDC4 KLHDC8B KLHL17 KLHL18 KLHL23 KLHL32 KLHL35 KLHL5 KLRG2 KMT2C KMT5B KNDC1 KPNA1 KPNA2 KPNA3 KPTN KRABD4 KRT19
KY LACC1 LAGE3 LAMA3 LAMC1 LAMTOR5 LANCL2 LAP3 LAPTM4A LAPTM4B LAYN LCMT2 LCOR LDHC LDLRAP1 LEMD3 LENG1 LENG8 LENG9 LETM2 LGALS8-AS1 LGALSL LGI3 LGR4 LHX4
LIF LIG3 LIN7A LIN9 LINC00115 LINC00240 LINC00466 LINC00472 LINC00475 LINC00954 LINC01138 LINC01465 LINC02872 LINC02908 LINC02913 LINC03042 LIPH LIPT1 LITAF LIX1L LLPH LMAN2 LMF1 LMNB1 LNP1
LNPEP LOC100128191 LOC100128252 LOC100128338 LOC100128640 LOC100128788 LOC100129387 LOC100130451 LOC100130581 LOC100130950 LOC100131193 LOC100131208 LOC100131366 LOC100131434 LOC100132352 LOC100132356 LOC100132774 LOC100132987 LOC100133091 LOC100133315 LOC100134368 LOC100134868 LOC100190938 LOC100286793 LOC100287616
LOC100287944 LOC100288069 LOC100288198 LOC100288846 LOC100288974 LOC100289178 LOC100289341 LOC100289509 LOC100289561 LOC100293516 LOC100294362 LOC100302401 LOC100302650 LOC100499177 LOC100499467 LOC100505648 LOC100505681 LOC100505687 LOC100505702 LOC100505854 LOC100505894 LOC100506068 LOC100506343 LOC100506451 LOC100506649
LOC100506660 LOC100506686 LOC100506757 LOC100506783 LOC100506874 LOC100506930 LOC100507032 LOC100507055 LOC100507156 LOC100507173 LOC100507217 LOC100507240 LOC100507250 LOC100507373 LOC100507462 LOC100507466 LOC100507495 LOC100507588 LOC100507589 LOC100630918 LOC100630923 LOC100631378 LOC100652791 LOC100859930 LOC144486
LOC148709 LOC150776 LOC151174 LOC151534 LOC152225 LOC155060 LOC202181 LOC220729 LOC253039 LOC255130 LOC283194 LOC283392 LOC283481 LOC284385 LOC284648 LOC285074 LOC338799 LOC339290 LOC339874 LOC340544 LOC344967 LOC375190 LOC375196 LOC375295 LOC386758
LOC387647 LOC387723 LOC388630 LOC389247 LOC389765 LOC389791 LOC400027 LOC400456 LOC400550 LOC400891 LOC401074 LOC401463 LOC402160 LOC439949 LOC439994 LOC440356 LOC440434 LOC440600 LOC440700 LOC442421 LOC595101 LOC641518 LOC642846 LOC643387 LOC643650
LOC643733 LOC643837 LOC644145 LOC644554 LOC645513 LOC646851 LOC647323 LOC653653 LOC654433 LOC728024 LOC728066 LOC728084 LOC728190 LOC728392 LOC728613 LOC728723 LOC728739 LOC728743 LOC728819 LOC729156 LOC729177 LOC729178 LOC729234 LOC729678 LOC730102
LOC731223 LOC731275 LOC91149 LOC93622 LONP2 LPIN3 LRBA LRFN2 LRFN4 LRIG3 LRMDA LRP11 LRP2 LRRC34 LRRC37A3 LRRC42 LRRC45 LRRC47 LRRC49 LRRC4C LRRC57 LRRC61 LRRC71 LRRC8C-DT LRRCC1
LRRIQ1 LRRN3 LRRTM1 LRTOMT LTA4H LTBP1 LTBP2 LTBP3 LTC4S LUC7L LUC7L3 LUZP2 LY6K LY6S-AS1 LYPD5 LYRM4 LYSMD2 M6PR MACF1 MACROD1 MAD2L1 MADD MAF1 MAGEL2 MAGI2
MAK MAL2 MAN2A1 MANEAL MANSC1 MAP1B MAP1S MAP2K1 MAP2K2 MAP2K6 MAP2K7 MAP3K1 MAP3K11 MAP3K12 MAP3K6 MAP3K9 MAP4 MAP7 MAP7D2 MAPDA MAPK1 MAPK6 MAPKAPK5-AS1 MARCHF4 MARCHF6
MARCHF8 MARCHF9 MARK2 MARVELD1 MAST2 MAST4 MASTL MAT2A MATCAP1 MATCAP2 MATN2 MATR3 MBD2 MBD3 MBD6 MBLAC1 MC1R MC4R MCC MCFD2 MCM3 MCM3AP MCM3AP-AS1 MCM6 MCOLN3
MCTS1 MDGA1 MDH1 MDH1B MDK MDN1 ME1 MEAF6 MED15 MED16 MED20 MED24 MED9 MEGF9 MEIS1 MELK MESP2 METTL1 METTL18 METTL2A METTL2B MEX3A MEX3B MFAP3 MFSD1
MFSD2B MFSD8 MGC16275 MGRN1 MGST2 MIA3 MICAL1 MICOS13 MIDEAS MIGA2 MIIP MINAR1 MINDY3 MINPP1 MIOS MIR1204 MIR1245A MIR1245B MIR125B1 MIR1260B MIR1292 MIR1470 MIR1539 MIR155 MIR17HG
MIR191 MIR199B MIR21 MIR210 MIR2277 MIR2682 MIR3143 MIR3153 MIR3165 MIR3189 MIR3190 MIR3197 MIR330 MIR3613 MIR3651 MIR3655 MIR365A MIR3661 MIR3678 MIR3928 MIR3936HG MIR3939 MIR423 MIR4442 MIR4469
MIR4492 MIR4505 MIR4645 MIR4664 MIR4674 MIR4678 MIR4683 MIR4687 MIR4707 MIR4754 MIR4783 MIR484 MIR564 MIR638 MIR760 MIR9-2 MIR92B MIR933 MIR99A MIR99B MIRLET7BHG MIRLET7E MIRLET7I MIS12 MIS18BP1
MIXL1 MKRN1 MKRN3 MKS1 MLF2 MLKL MLLT11 MLLT6 MLST8 MLXIP MMP28 MMS22L MN1 MND1 MNT MOB2 MOB4 MOGS MORC2-AS1 MPDU1 MPHOSPH10 MPHOSPH8 MPLKIP MPP2 MPV17L
MPZL3 MRC2 MRI1 MROH8 MRPL11 MRPL13 MRPL4 MRPL43 MRPL44 MRPL48 MRPL53 MRPL54 MRPL57 MRPL9 MRPS12 MRPS2 MRPS22 MRPS26 MRPS28 MRPS34 MRPS6 MRTFA MSANTD2 MSC MSH2
MSMO1 MSN MST1R MSX2P1 MT1DP MT1L MT3 MTAP MTARC1 MTARC2 MTBP MTCL3 MTFP1 MTFR1L MTFR2 MTHFD2L MTHFS MTIF3 MTMR9 MTMR9LP MTUS1 MVD MXI1 MYB MYCBP
MYCBP2 MYD88 MYH7B MYH9 MYL12B MYLK-AS1 MYNN MYO1D MYO5C MYOM2 MYORG MYPN MYZAP MZT2B N4BP2L1 NAA16 NAA38 NAALAD2 NAGK NAGLU NAGPA NAP1L1 NAP1L3 NARS1 NASP
NATD1 NAV1 NBAS NBEA NBPF1 NBPF15 NBPF3 NCAPD2 NCAPH2 NCDN NCR3LG1 NCS1 NDC1 NDC80 NDN NDUFA11 NDUFAF5 NDUFB3 NDUFC2 NDUFC2-KCTD14 NDUFS3 NDUFV1 NDUFV3 NECTIN3 NEDD1
NEDD4 NEK6 NEK8 NEK9 NELFA NEMP2 NEXN NFATC2 NFE2 NFE2L2 NFE2L3 NFIA NFKB1 NFKBIA NFKBIZ NFYA NHEJ1 NHLRC2 NHSL2 NICN1 NICOL1 NIM1K NIP7 NIPA1 NIPAL2
NIPSNAP1 NIPSNAP3A NIPSNAP3B NKAIN2 NKAPL NKTR NKX2-6 NLGN4Y NMB NME5 NMI NMT1 NNMT NOCT NOD1 NOG NOL4L NOL8 NONO NOP53 NOPCHAP1 NOTCH2NLA NOTO NPAS3 NPC1
NPHP3 NPHP3-ACAD11 NPHP3-AS1 NPL NPM2 NPPC NPR1 NPRL2 NPY1R NR1D2 NR2C2 NR2F1 NR2F6 NRAS NRCAM NRG1 NRM NRP2 NRROS NRSN2 NSA2 NSD1 NSMCE3 NSUN4 NSUN5
NSUN7 NT5C NT5C1A NT5C3A NT5DC1 NT5E NTN3 NTN4 NTRK2 NUAK1 NUBP1 NUCB1 NUDT11 NUDT12 NUDT15 NUDT16L1 NUDT19 NUDT5 NUDT8 NUF2 NUFIP1 NUMA1 NUP153 NUP160 NUP42
NUP62 NUS1 NXN OAS2 OAT OAZ3 OBSL1 OCA2 OCEL1 OCIAD2 OCRL OIP5-AS1 OLFML2B OMA1 ONECUT1 OPA3 OPRL1 ORAI1 ORAI3 ORC4 ORMDL2 OTUB2 OTUD1 OTUD3 OTUD5
OTUD7B OTULIN OTX1 OXA1L OXCT1 P2RX5 P2RX5-TAX1BP3 P2RY2 P2RY6 P3H4 P4HTM PACRG PACSIN2 PAFAH1B2 PAGR1 PAICS PAIP1 PAIP2B PAK1IP1 PAK6-AS1 PALM2AKAP2 PALS2 PAM PANK2 PANK4
PANX2 PAPOLB PAQR5 PARP16 PARP4 PARP9 PATJ PATZ1 PAWR PAX9 PBDC1 PBLD PBX1 PBX4 PBXIP1 PC PCBD1 PCBD2 PCDH17 PCDH19 PCDH7 PCDHA3 PCDHA7 PCDHA8 PCDHB14
PCDHB15 PCDHB3 PCDHB6 PCDHB7 PCDHGA1 PCDHGA10 PCDHGA3 PCDHGA4 PCDHGA5 PCDHGA6 PCDHGA7 PCDHGA9 PCDHGB1 PCDHGB2 PCDHGB3 PCDHGB4 PCDHGB5 PCDHGB7 PCDHGC5 PCGF1 PCID2 PCLO PCNT PCNX2 PCNX4
PCOLCE2 PCOTH PCP4L1 PCSK4 PCSK6 PCYOX1 PDCD10 PDCD1LG2 PDCD5 PDCD6 PDCD7 PDCL PDE3A PDE6D PDE7A PDE8A PDHA1 PDIA3 PDIA3P1 PDIK1L PDPR PDXDC1 PDXDC2P PEAK1 PEAR1
PEF1 PELO PELP1 PEMT PER3 PES1 PEX11B PEX13 PEX14 PEX6 PF4 PFAS PFDN4 PFKFB4 PFN4 PGAM1 PGBD1 PGBD2 PGGHG PGM2 PGM5-AS1 PGM5P2 PHAF1 PHAX PHF14
PHIP PHKA2 PHKB PHLDA3 PHPT1 PHYH PID1 PIEZO2 PIGB PIGG PIGO PIGS PIGU PIK3C3 PIK3CD PILRB PIP4K2B PIP4K2C PIP5K1A PIP5K1B PITPNC1 PITX3 PJVK PKIA PKN3
PKP1 PLA2G12A PLA2G15 PLA2R1 PLAA PLAAT5 PLAGL1 PLCB4 PLCD1 PLEK2 PLEKHA2 PLEKHA3 PLEKHA8 PLEKHB2 PLEKHG1 PLEKHG2 PLEKHJ1 PLEKHM1P1 PLEKHO1 PLIN3 PLK4 PLLP PLOD2 PLOD3 PLPP1
PLPP7 PLPPR1 PLPPR4 PLS1 PLS3 PLSCR1 PLSCR3 PLSCR4 PLXDC2 PLXNA4 PM20D1 PM20D2 PMEL PMF1 PMF1-BGLAP PMS1 PMS2P1 PMS2P3 PMS2P5 PNMA2 PNRC2 POC1A POC1B POC1B-GALNT4 POC5
POGLUT2 POGLUT3 POLA1 POLA2 POLE POLE4 POLG POLR1G POLR2A POLR2C POLR2J POLR2J2 POM121 POM121C PON2 POU3F2 PPARGC1A PPFIA3 PPIC PPID PPIE PPIL1 PPIL6 PPM1E PPM1F
PPP1R13L PPP1R16B PPP1R35 PPP1R37 PPP1R3E PPP1R9A PPP2CB PPP2R3A PPP2R3C PPP2R5A PPP2R5E PPP3R1 PPP6R3 PPTC7 PRDM1 PRDM10 PRDM10-DT PRDM16 PRDM8 PRDX6 PREX2 PRIM2 PRKAA1 PRKAR1B PRKCE
PRKCH PRKD1 PRKG1 PRMT2IP PRNP PRORP PRORSD1P PROS1 PROSER1 PROSER2 PROX1 PRPF31 PRPF40B PRPF6 PRPS2 PRR5-ARHGAP8 PRRX2 PRSS12 PRTFDC1 PRXL2A PSG4 PSIP1 PSMA4 PSMB10 PSMB2
PSMB3 PSMB5 PSMC5 PSMD13 PSMD7 PSME3 PSMG2 PSTPIP2 PTBP1 PTBP2 PTCH1 PTDSS1 PTER PTGR3 PTGS2 PTMA PTP4A1 PTPN11 PTPN21 PTPRD PTPRG PTRHD1 PUDP PWWP3B PYGL
PYGO1 PYGO2 PYM1 PYROXD1 QKI QNG1 QRFPR QRICH1 QRSL1 RAB13 RAB18 RAB21 RAB23 RAB27B RAB34 RAB39A RAB3B RAB3C RAB40C RAB42 RAB43 RABEP2 RABL2A RABL2B RABL3
RAD50 RAD51AP2 RAD51B RADX RAET1G RAET1K RALGAPA1 RALGPS2 RALY RANBP1 RANBP2 RAP1GDS1 RAPGEF3 RARA RARB RARRES1 RASA1 RASA2 RASA4 RASA4CP RASGEF1B RASGRP2 RASL10B RASSF1 RASSF2
RASSF6 RAVER2 RBKS RBL1 RBM25 RBM27 RBM47 RBM8A RBMS1 RBMS3 RBP1 RCAN3 RCAN3AS RCBTB2 RCHY1 RCOR1 RDH14 REEP6 REL-DT RELCH REXO1 REXO4 RFC5 RFTN2 RFX8
RFXANK RFXAP RGCC RGMB RGPD8 RGS17 RGS7BP RHBDD3 RHBDL2 RHBG RHEB RHOB RHOBTB3 RHOC RIBC1 RIMS1 RIPK4 RIPPLY2 RIPPLY3 RIT1 RITA1 RMND5A RNASE4 RNASET2 RND1
RNF10 RNF103-CHMP3 RNF112 RNF121 RNF123 RNF130 RNF135 RNF138 RNF146 RNF169 RNF175 RNF180 RNF19B RNF207 RNF216 RNF217-AS1 RNF38 RNF40 RNF43 RNF5P1 RNMT RNPC3 RNPS1 RNU4ATAC RNU6ATAC
RO60 RORB RPAP2 RPGR RPL13 RPL14 RPL15 RPL23AP53 RPL23AP7 RPL23AP82 RPL27A RPL32P3 RPL39L RPLP1 RPP25 RPP38 RPP38-DT RPP40 RPRD1A RPRD1B RPRML RPS10 RPS10-NUDT3 RPS15A RPS19
RPS2 RPS26 RPS2P32 RPS4Y1 RPS6KA5 RPS6KC1 RPS9 RPSA RPSA2 RPSAP52 RPUSD2 RRP1 RRP15 RRP7BP RSAD2 RSPH14 RSPH3 RTEL1 RTEL1-TNFRSF6B RTKN2 RTL8A RTL8B RTL9 RTN1 RUBCNL
RUNDC1 RUNDC3B RUNX1T1 RUNX2 RUSC1-AS1 RWDD2B RWDD4 RXFP3 RXYLT1 RYBP S100A10 S100A4 S1PR5 SAC3D1 SAMD1 SAMD12 SAMD14 SAMD15 SAMD4A SAMD9L SANBR SAPCD2 SARM1 SASH1 SAXO2
SCAMP2 SCAMP4 SCAND3 SCCPDH SCG2 SCN1B SCNN1G SCO2 SCRIB SCRN1 SCRN3 SCYL2 SCYL3 SDC1 SDHAP1 SDHAP2 SDK1 SEC11A SEC23A SEC23B SEC24A SEC24B SEC61G SECISBP2 SELENOH
SEMA3C SEMA6A SENP7 SEPHS2 SEPTIN10 SEPTIN7P2 SEPTIN7P9 SERPINB9P1 SERTAD4 SESTD1 SETD2 SETD7 SETD9 SETDB2 SETMAR SEZ6L2 SF1 SFI1 SFRP2 SFRP4 SGF29 SGK3 SGMS2 SGSM3 SH2B1
SH3BGRL SH3BGRL2 SH3BGRL3 SH3BP1 SH3GL2 SH3RF2 SH3RF3 SH3YL1 SHFL SHISA4 SHISAL2A SHOC2 SHOX2 SHPRH SIAH1 SIK3 SIM1 SIMC1 SIRT1 SIRT7 SIX4 SKIDA1 SKOR1 SLAIN1 SLC12A2
SLC12A2-DT SLC12A5 SLC13A5 SLC15A3 SLC16A11 SLC16A12 SLC16A9 SLC17A9 SLC19A3 SLC1A2 SLC1A3 SLC1A4 SLC22A4 SLC24A3 SLC25A10 SLC25A14 SLC25A21 SLC25A27 SLC25A30 SLC25A33 SLC25A36 SLC25A38 SLC25A4 SLC25A46 SLC25A48
SLC25A5 SLC25A51 SLC29A2 SLC2A1 SLC2A13 SLC33A2 SLC35A1 SLC35A2 SLC35A3 SLC35C1 SLC35D2 SLC35E2B SLC35F2 SLC37A2 SLC38A10 SLC38A3 SLC39A10 SLC39A8 SLC41A1 SLC45A3 SLC49A3 SLC4A1AP SLC52A1 SLC5A3 SLC67A2
SLC6A4 SLC6A6 SLC71A1 SLC71A2 SLC71A3P SLC7A4 SLC7A7 SLC8A3 SLC9A8 SLCO2A1 SLF1 SLF2 SLFN12L SLIRP-OT1 SLIT2 SLITRK3 SMAD3 SMAD5-AS1 SMAP2 SMC2 SMC3 SMC4 SMG6 SMG7 SMG7-AS1
SMIM13 SMIM43 SMIM7 SMO SMOX SMYD2 SNAI3-AS1 SNAP23 SNHG28 SNHG32 SNHG4 SNORA13 SNORA14B SNORA21 SNORA24 SNORA3A SNORA48 SNORA50C SNORA61 SNORA63 SNORA7A SNORA84 SNORD12C SNORD139 SNORD16
SNORD17 SNORD18A SNORD32A SNORD36A SNORD43 SNORD44 SNORD48 SNORD49B SNORD50A SNORD50B SNORD54 SNORD55 SNORD60 SNORD61 SNORD68 SNORD74 SNORD75 SNORD76 SNORD80 SNORD95 SNPH SNRPC SNRPD3 SNRPG SNTB1
SNTB2 SNX11 SNX22 SNX25 SNX27 SNX3 SNX5 SNX9 SORD SORT1 SOWAHB SOWAHD SOX12 SOX13 SOX2 SOX5 SOX9 SP1 SP110 SP3 SP5 SP8 SPACA5 SPAG1 SPAG7
SPAST SPATA17 SPATA2 SPATA32 SPATA6L SPATA7 SPATS2 SPC24 SPCS1 SPDYA SPEN-AS1 SPHK1 SPICE1 SPIN2B SPMIP4 SPOCD1 SPON1 SPR SPRED1 SPTBN1 SPTSSA SRCAP SRGAP3 SRP14 SRP54
SRP9 SRRT SRSF8 SS18L1 SSH2 SSPN SSR4 SSTR2 ST13 ST3GAL3 ST3GAL6 ST6GAL1 ST6GALNAC3 ST7L ST8SIA5 STAC STAG1 STAG3L4 STARD4 STARD8 STBD1 STEAP2 STIP1 STK11IP STK16
STK17B STK25 STK3 STK35 STMND1 STON1-GTF2A1L STPG2 STUB1 STX10 STX7 STX8 STYK1 SUGCT SUGT1P1 SULF2 SUMF1 SUMO1 SUMO2 SUMO3 SUPT16H SUPT3H SURF1 SURF2 SUZ12 SUZ12P1
SVBP SVEP1 SWSAP1 SYN1 SYNCRIP SYNE1 SYNE2 SYNGR2 SYNGR4 SYPL1 SYPL2 SYT15 SYT9 TAC1 TACR1 TACR3 TADA3 TAF3 TAF4 TAF6 TAF9 TALDO1 TAPBPL TARBP1 TARBP2
TARDBP TBC1D1 TBC1D14 TBC1D19 TBC1D8 TBC1D9B TBCD TBKBP1 TBL3 TBX2 TBX20 TBX5 TBX6 TBXA2R TCAF1 TCF12 TCF25 TCF7L2 TCHP TCIRG1 TCP11L1 TCTN1 TDG TDRP TECPR1
TEFM TEKT2 TEKT4P2 TELO2 TERF1 TESMIN TEX10 TEX22 TFAP2A TFAP2E TFPT TGFB3 TGFBR2 TGIF1 TGOLN2 THAP1 THAP10 THAP11 THAP3 THAP4 THAP6 THAP8 THBD THEM4 THOC3
THOC6 THSD1 THSD7A THY1 TIFA TIGD7 TIMM13 TIMM17B TIMM29 TIMM8A TIMM9 TJP1 TLCD5 TLE1 TLE2 TLK2 TLL1 TLR2 TLR3 TLR5 TLR6 TM2D1 TM9SF1 TM9SF4 TMED8
TMEFF1 TMEM102 TMEM107 TMEM109 TMEM119 TMEM123 TMEM130 TMEM132E-DT TMEM135 TMEM138 TMEM145 TMEM165 TMEM17 TMEM170A TMEM170B TMEM179 TMEM181 TMEM185B TMEM192 TMEM201 TMEM204 TMEM221 TMEM230 TMEM234 TMEM243
TMEM250 TMEM253 TMEM260 TMEM42 TMEM51 TMEM53 TMEM59L TMEM63A TMEM63B TMEM64 TMEM86A TMEM91 TMEM9B TMOD3 TMPPE TMSB15A TMSB15B TMTC2 TMTC4 TMUB1 TMUB2 TMX4 TNC TNFAIP3 TNFAIP6
TNFRSF21 TNFRSF8 TNFSF13B TNFSF18 TNIK TNK1 TNRC18 TNRC6A TNRC6B TOB1 TOB2P1 TOE1 TOM1L2 TOMM20L TONSL TOPORS TOR1AIP1 TOR1B TOR4A TP53 TP53BP1 TP53INP1 TPD52 TPK1 TPM2
TPP2 TPRA1 TPRG1L TPX2 TRADD TRAF3IP2-AS1 TRAF5 TRAF6 TRAFD1 TRANK1 TRAPPC11 TRAPPC13 TRAPPC2B TRAPPC4 TRIB1 TRIB3 TRIM2 TRIM23 TRIM28 TRIM36 TRIM41 TRIM47 TRIM7 TRIR TRMT10A
TRMT2B TRMU TRPC3 TRPC4 TRPC6 TRPM4 TRPS1 TSC22D3 TSGA10 TSLIG3B TSNAXIP1 TSPAN11 TSPAN33 TSPAN5 TSPYL1 TSPYL2 TTC19 TTC21A TTC23L TTC31 TTC32 TTC4 TTC9 TTLL11 TTLL6
TTLL7 TTTY14 TUBA4A TUBA4B TUBA8 TUBB2A TUBGCP2 TUBGCP4 TUFT1 TUSC3 TVP23B TVP23C TVP23C-CDRT4 TWF1 TWNK TXLNA TXNDC17 TXNL4B TXNRD1 TYW1 TYW1B TYW5 UAP1L1 UBA2 UBAC2
UBASH3B UBB UBE2A UBE2B UBE2E1 UBE2E2 UBE2G2 UBE2H UBE2I UBE2L3 UBE2Q2 UBE2Q2P2 UBE2S UBE2V2 UBE3B UBE3C UBL5 UBLCP1 UBN1 UBN2 UBQLN1 UBR2 UBR5 UBTF UBXN2B
UCP1 UFC1 UFL1 UFSP2 UGT8 ULBP2 ULK1 UNC45A UNC50 UNK UNKL UPF2 UPP1 UQCC3 UQCRFS1 USE1 USP11 USP16 USP3 USP34 USP43 USP53 USP9X UST UTS2B
UXT VAMP3 VCL VDAC1 VDAC2 VGLL2 VGLL3 VGLL4 VHL VLDLR VMA22 VPS26B VPS37A VPS37C VPS4A VPS51 VPS54 VPS9D1 VSIG2 VSNL1 VSTM5 VTI1B VTRNA1-2 VWA1 VWA3B
VWA8 WASH2P WASHC2A WASHC2EP WBP1 WBP4 WDFY3 WDPCP WDR12 WDR13 WDR26 WDR38 WDR48 WDR62 WDR70 WHAMM WIPF1 WNK4 WWC1 WWTR1-AS1 XAF1 XK XKR5 XKR6 XKR9
XPO1 XRCC6 XYLB YAE1 YAP1 YIPF2 YIPF6 YJU2 YLPM1 YPEL2 YTHDF2 YWHAH-AS1 YWHAQ YY1AP1 ZBBX ZBTB16 ZBTB17 ZBTB18 ZBTB20 ZBTB37 ZBTB44 ZBTB6 ZBTB8B ZC3H11A ZC3H12C
ZC3H18 ZC3HAV1L ZCCHC14 ZCCHC18 ZCCHC7 ZCWPW1 ZDBF2 ZDHHC14 ZDHHC15 ZDHHC21 ZDHHC22 ZDHHC23 ZEB1-AS1 ZFAND3 ZFAT ZFHX3 ZFP3 ZFP36 ZFP36L1 ZFP37 ZFP64 ZFP69 ZFTRAF1 ZFY ZFYVE9
ZHX1-C8orf76 ZHX2 ZIC1 ZKSCAN5 ZKSCAN8 ZMAT1 ZMAT3 ZMYM3 ZMYM4 ZMYND10 ZMYND11 ZMYND12 ZNF101 ZNF107 ZNF133 ZNF14 ZNF140 ZNF141 ZNF16 ZNF165 ZNF181 ZNF2 ZNF200 ZNF22 ZNF23
ZNF234 ZNF239 ZNF248 ZNF25 ZNF252P ZNF257 ZNF264 ZNF276 ZNF282 ZNF286A ZNF286B ZNF319 ZNF322 ZNF324B ZNF335 ZNF337 ZNF33A ZNF33B ZNF347 ZNF354B ZNF354C ZNF365 ZNF382 ZNF391 ZNF396
ZNF408 ZNF41 ZNF414 ZNF417 ZNF419 ZNF428 ZNF429 ZNF430 ZNF431 ZNF440 ZNF442 ZNF443 ZNF444 ZNF446 ZNF45 ZNF461 ZNF471 ZNF486 ZNF487 ZNF491 ZNF493 ZNF503 ZNF507 ZNF518B ZNF521
ZNF529 ZNF543 ZNF546 ZNF547 ZNF551 ZNF555 ZNF564 ZNF568 ZNF569 ZNF57 ZNF570 ZNF571 ZNF574 ZNF579 ZNF581 ZNF586 ZNF587 ZNF595 ZNF619 ZNF625 ZNF625-ZNF20 ZNF628 ZNF629 ZNF630 ZNF639
ZNF641 ZNF658 ZNF675 ZNF682 ZNF688 ZNF689 ZNF69 ZNF700 ZNF702P ZNF709 ZNF711 ZNF717 ZNF718 ZNF726 ZNF740 ZNF747 ZNF75A ZNF763 ZNF771 ZNF773 ZNF774 ZNF775 ZNF777 ZNF780A ZNF782
ZNF784 ZNF787 ZNF789 ZNF792 ZNF804A ZNF808 ZNF815P ZNF829 ZNF833P ZNF84 ZNF843 ZNF844 ZNF846 ZNF850 ZNF853 ZNF878 ZNF90 ZNF92 ZNHIT1 ZNHIT3 ZNRF2P1 ZNRF2P2 ZP3 ZSCAN12P1 ZSCAN16
ZSCAN22 ZSCAN25 ZSCAN31 ZSWIM4 ZSWIM7 ZXDA ZXDB ZYG11A

Gene set: H3K4me3 foreskin fibroblast hg19
